Organism: Homo sapiens
Source: GenCC gene-disease validity submissions

Genes (1):
- CACNA1S (calcium voltage-gated channel subunit alpha1 S): moderate (autosomal dominant, Ambry Genetics); moderate (autosomal dominant, ClinGen) PMID:2903448 PMID:6329263; strong (autosomal dominant, Labcorp Genetics (formerly Invitae)) PMID:11260227 PMID:15201141

Disease: malignant hyperthermia, susceptibility to, 5
Identifier: MONDO:0011163
